# POU3F2 (POU class 3 homeobox 2)

Organism: Homo sapiens
Source: ChEA3 tissue library, prostate
Content: genes co-expressed with the factor in samples of this tissue

Co-expressed genes (300):
GRM8, FH, PON1, RP11-402P6.15, GABRB1, PEG10, NUP133, GPR37, AC010091.1, PHTF2, TMT1B, FAM111B, FEM1AP1, ASB9, TOMM70, CDKN1B, NEK2, SSX2B, CGB2, DARS2, VIL1, ZNF503, AC004556.1, NUF2, USP13,
ABHD10, MAGEA4, FEZF1, VWA5B2, LIN9, TDRD9, PARP1, SSX2, OR8A1, PRSS41, FEM1AP2, ISOC1, BMP6P1, AF277315.13, TRIM59, RP3-422G23.4, PTH2, CCND1, PPY2P, YOD1, RAD51AP1, MAGEA5P, RPS27P29, RP11-407N17.3, ATP6V1A,
SNAP47, SLAIN1, HGF, HNF4G, GRIN2D, HSPD1P18, TRMT10C, COMTD1, DHX36, DSCC1, DDX43P3, PBK, IARS2, SGCZ, GAS2L3, SSX3, SCML2, CKAP2, HABP2, RPRML, PXMP2, DNAAF3, SSTR5, INTS13, CPN1,
CCNA2, TSFM, RBMY1B, SLITRK6, WNT10B, TM4SF5, CGB1, HSPD1, PAPSS1, CTAG2, MRPS35, ABCB7, NDUFS2, IRX5, CIP2A, DTL, TMPO, HAGHL, ALDH3A2, CDK2, UNC119B, C9orf40, PPAT, CS, ARID3C,
BPNT1, POLR3B, MAD2L1, SPINK1, SLBP, GUCY2D, FOXO1B, CEP97, KCNK9, EPHA3, RP11-262H14.5, UCK2, DPPA5, GTF2E1, CCT2, NCAPH, GPN3, AHCTF1, SRP9, IQSEC2, GFY, SNAP91, SMPDL3A, RPSA, ZNF658,
RP11-187C18.3, ABCB10, CENPVL3, RP11-111F5.2, RP11-15K19.2, TSNAX, TIMELESS, NEMP1, RALGPS2, DIAPH3, CCSAP, CDK14, PACSIN1, ELFN1, CTAG1A, RP4-725G10.4, TIPRL, CBX3, ATPAF1, AC104073.1, RADX, NDUFB5, RFC5, C5, NUDT21,
VBP1, LARS2, TNPO3, CAMK2N2, THAP5, A1CF, CYP51A1, NAP1L3, CHCHD1, DNAJC22, UBE2S, RRM1, PCDHB17P, HBE1, RP11-1E11.1, ADGRB1, BOP1, LBR, EPRS1, RP11-577H5.1, RBM8A, CHPT1, CENPH, RAD21, TOMM20,
DHFR, FIGNL1, IMPDH2, PEX5, TMEM106C, SMC1B, TOMM40L, CTAG1B, NSL1, FBLL1, IGLVI-56, H2AZ1, CACYBP, ZNF729, GCSH, XPO7, COQ3, CAND1, GUCY1A2, ENTREP2, PFKM, TMEM183A, ALDH9A1, H2AZ2, MRPS16,
TMT1A, MUC13, PRIM1, CH507-210P18.3, BRI3BP, DBX2, TDG, RPP40, ZBTB41, CCT4, SSX6P, DUX4L35, RP11-402P6.9, IGF2BP3, LDHB, HMGB2, CATSPERQ, DCK, FTLP12, PHB2, CHRNE, KLHL8, TTYH2, GMPS, CBX5,
COQ2, ZNF595, CDC25A, IMMT, NHP2, SUCLG1, ZBTB11, SSX9P, RAD54B, HSDL2, TBCCD1, CLRN3, TMEM74, MAL2, HSPA4L, MAGEL2, FBXO5, CENPVL1, RP11-141O19.1, TTK, RBMY1D, NUCKS1, UBE2T, RAMP1, KIF15,
FBXO45, ZNF92, ANKRD26P1, SPDYC, UBL3, CSTF2, MRPS34, ZC4H2, CHCHD4, RPL14, API5, XTBD1, SKP2, RPL12P25, RPAP3, PTMAP5, POGK, C19orf81, ACTR8, DDAH1, SRPRB, NUP205, MRPL35, EXOSC4, SMU1,
CENPU, MZT1, FYTTD1, TCP1, ARL6, NOA1, SLC25A15, NECAP1, PPFIA3, USP5, HMGN5, GABRB2, LARP4, ZNF367, RP11-757O6.6, DCTN3, ADCK5, TRIAP1, METTL13, TTI2, FKBPL, HAX1, NRN1, NUP62CL, WDR36
